Organism: Canis lupus familiaris
Source: Gene Ontology annotations
Aspect: biological process
Evidence codes: IEA electronic annotation

Genes annotated directly (1):
- NDC80 (NDC80 kinetochore complex component): involved in, IEA

GO term: spindle assembly involved in female meiosis I
The aggregation, arrangement and bonding together of a set of components to form the spindle during meiosis I of a meiotic cell cycle in females. An example of this is found in Drosophila melanogaster.
Identifier: GO:0007057
Parent terms: is a spindle assembly involved in female meiosis; part of female meiosis I
